# RNA cap trimethylguanosine synthase activity

Organism: Rattus norvegicus
Source: Gene Ontology annotations
Aspect: molecular function
Evidence codes: IBA biological aspect of ancestor; IEA electronic annotation; ISO sequence orthology

Catalysis of two successive methyl transfer reactions from AdoMet to the N-2 atom of guanosine, thereby converting 7-methylguanosine in an RNA cap to 2,2,7 trimethylguanosine.

Genes annotated directly (1):
- Tgs1 (trimethylguanosine synthase 1): enables, IBA; IEA; ISO

Identifier: GO:0071164
Synonyms: cap hypermethylase activity; RNA trimethylguanosine synthase activity
Parent terms: is a RNA methyltransferase activity; is a S-adenosylmethionine-dependent methyltransferase activity
